Compounds and their targets, DrugCentral
Organism: Tetranychus urticae

lindane: GABA-A receptor (Rdl1|Rdl2|Rdl3; negative allosteric modulator; mechanism of action; ion channel)
